# PMC5932588 F1

Organism: Homo sapiens
Source: Enrichr library PFOCR Pathways 2023
Set type: genes read from a pathway figure of a published paper
Resource: https://pfocr.wikipathways.org/

Genes (9):
ZYX PTPN14 AMOT LATS2 MST1 LATS1 CRB3 LIMD1 PATJ

Study: PMC5932588
